Organism: Saccharomyces cerevisiae S288C
Source: Alliance of Genome Resources disease annotations
Evidence codes: IEA electronic annotation

Associated genes (1):
- YHP1 (Yhp1p): implicated via orthology, IEA based on ARX (Hsa)

Disease: Partington syndrome
A syndrome characterized by intellectual disability, focal dystonia of the hands and dysarthria.
Identifier: DOID:14744
Synonyms: mental retardation-dystonic movements-ataxia-seizures syndrome; MRX36; MRXS1; Partington X-linked mental retardation syndrome; PRTS; Russell-Silver-Like Syndrome with Skin Pigmentation
Parent terms: is a syndromic X-linked intellectual disability; is a X-linked recessive disease; is a pigmentation disease; is a visual epilepsy; is a Ataxia
